# MRGPRX1

Organism: Homo sapiens
Source: miEAA, miRTarBase mature

microRNAs (1):
- hsa-miR-142-3p
